Relations of Homo sapiens TBC1D21 in curated interaction databases, through Pathway Commons

TBC1D21 interacts with APP (BioGRID) [PMID 21832049]; CCDC158 (BioGRID) [PMID 32296183]; CCNDBP1 (BioGRID) [PMID 33961781]; CFAP53 (IntAct/BioGRID) [PMID 32296183]; EVI5L (IntAct/BioGRID) [PMID 32296183]; GAS2 (IntAct/BioGRID) [PMID 32296183]; GFAP (IntAct/BioGRID) [PMID 32296183]; GTF2E1 (IntAct/BioGRID) [PMID 32296183]; KIF26A (IntAct/BioGRID) [PMID 32296183]; KRT15 (IntAct/BioGRID) [PMID 32296183]; KRT35 (IntAct/BioGRID) [PMID 32296183]; KRT37 (IntAct/BioGRID) [PMID 32296183]; KRT38 (IntAct/BioGRID) [PMID 32296183]; KRT40 (IntAct/BioGRID) [PMID 32296183]; LCN2 (IntAct/BioGRID) [PMID 32296183]; MEOX2 (BioGRID) [PMID 32296183]; NR1D2 (IntAct/BioGRID) [PMID 32296183]; NUTM1 (BioGRID) [PMID 32296183]; OR52N4 (BioGRID) [PMID 33961781]; PDCD2 (IntAct/BioGRID) [PMID 32296183]; PMF1 (IntAct/BioGRID) [PMID 32296183]; RAB3IP (IntAct/BioGRID) [PMID 32296183]; REL (IntAct/BioGRID) [PMID 32296183]; RIBC1 (IntAct/BioGRID) [PMID 32296183]; SAMD4A (IntAct/BioGRID) [PMID 32296183].
TBC1D21 interacts with SEPTIN2 (IntAct/BioGRID) [PMID 32296183]; SNX7 (IntAct/BioGRID) [PMID 32296183]; STMN3 (IntAct/BioGRID) [PMID 32296183]; TCF12 (IntAct/BioGRID) [PMID 32296183]; TIMM10 (IntAct/BioGRID) [PMID 32296183].